# dendritic spine head (GO:0044327)

Organism: Homo sapiens
Source: miEAA, GO Annotations indirect mature

microRNAs (58):
hsa-miR-125a-5p, hsa-miR-449b-3p, hsa-miR-218-1-3p, hsa-miR-1277-5p, hsa-miR-335-5p, hsa-miR-4786-3p, hsa-miR-5580-3p, hsa-miR-329-3p, hsa-miR-1226-5p, hsa-miR-6834-5p, hsa-miR-190a-3p, hsa-miR-6512-3p, hsa-miR-603, hsa-miR-151a-5p, hsa-miR-151b, hsa-miR-6755-5p, hsa-miR-511-3p, hsa-miR-186-5p, hsa-miR-3192-5p, hsa-miR-410-5p, hsa-miR-204-3p, hsa-miR-4314, hsa-miR-6849-3p, hsa-miR-4750-3p, hsa-miR-4661-3p,
hsa-miR-1298-3p, hsa-miR-29a-3p, hsa-miR-6807-5p, hsa-miR-191-5p, hsa-miR-323b-5p, hsa-miR-494-5p, hsa-miR-4778-3p, hsa-miR-3662, hsa-miR-4256, hsa-miR-526b-5p, hsa-miR-362-3p, hsa-miR-4691-3p, hsa-miR-4789-5p, hsa-miR-505-5p, hsa-miR-6506-5p, hsa-miR-6858-3p, hsa-miR-4646-5p, hsa-miR-4662a-5p, hsa-miR-214-3p, hsa-miR-6720-5p, hsa-miR-619-5p, hsa-miR-574-5p, hsa-miR-5011-5p, hsa-miR-6804-5p, hsa-miR-98-5p,
hsa-miR-758-5p, hsa-miR-8485, hsa-miR-3194-5p, hsa-miR-3941, hsa-miR-1228-3p, hsa-miR-7-5p, hsa-miR-6734-5p, hsa-miR-6867-5p
